presynaptic vesicle number reduced
Caenorhabditis elegans, WormBase phenotype annotations

Animals exhibit an overall decrease in the quantity of synaptic vesicles at the synapse compared to control animals.

Identifier: WBPhenotype:0001670
Parent terms: is a presynaptic vesicle number variant

Genes whose perturbation gives this phenotype (6):
- apa-2 (AP-2 complex subunit alpha): (allele) WBPaper00042286
- syd-9 (Zinc finger protein syd-9): (allele) WBPaper00027711
- unc-26 (Synaptojanin): (allele) WBPaper00004275
- rab-3 (Ras-related protein Rab-3): (allele) WBPaper00027711
- ehs-1 (Eps15 (endocytosis protein) Homologous Sequence): (RNAi) WBPaper00004812
- kcc-2 (K+/Cl-Cotransporter): (allele) WBPaper00035082
